Signaling by Interleukins
Homo sapiens, miEAA, miRPathDB Reactome mature

microRNAs (118):
hsa-let-7a-5p hsa-let-7c-5p hsa-let-7g-5p hsa-miR-101-3p hsa-miR-106a-5p hsa-miR-1181 hsa-miR-124-3p hsa-miR-125a-5p hsa-miR-125b-1-3p hsa-miR-125b-5p hsa-miR-126-3p hsa-miR-1268a hsa-miR-1276 hsa-miR-1277-3p hsa-miR-132-3p hsa-miR-133a-3p hsa-miR-133b hsa-miR-134-5p hsa-miR-135a-5p hsa-miR-135b-5p hsa-miR-138-5p hsa-miR-139-5p hsa-miR-140-5p hsa-miR-143-3p hsa-miR-145-5p
hsa-miR-146a-5p hsa-miR-146b-5p hsa-miR-148a-3p hsa-miR-152-3p hsa-miR-155-5p hsa-miR-15a-5p hsa-miR-15b-5p hsa-miR-16-5p hsa-miR-181a-5p hsa-miR-184 hsa-miR-185-5p hsa-miR-186-5p hsa-miR-1909-3p hsa-miR-193a-3p hsa-miR-194-5p hsa-miR-195-5p hsa-miR-199a-3p hsa-miR-199a-5p hsa-miR-19a-3p hsa-miR-200a-3p hsa-miR-200b-3p hsa-miR-200c-3p hsa-miR-203a-3p hsa-miR-203a-5p hsa-miR-205-5p
hsa-miR-206 hsa-miR-21-5p hsa-miR-214-3p hsa-miR-218-1-3p hsa-miR-22-3p hsa-miR-221-3p hsa-miR-222-3p hsa-miR-223-3p hsa-miR-224-5p hsa-miR-23a-3p hsa-miR-23b-3p hsa-miR-24-3p hsa-miR-2861 hsa-miR-29a-3p hsa-miR-29b-3p hsa-miR-29c-3p hsa-miR-302a-5p hsa-miR-30c-5p hsa-miR-31-3p hsa-miR-331-3p hsa-miR-339-3p hsa-miR-33b-5p hsa-miR-346 hsa-miR-34a-5p hsa-miR-34c-5p
hsa-miR-365a-3p hsa-miR-378a-3p hsa-miR-3927-5p hsa-miR-4288 hsa-miR-429 hsa-miR-433-3p hsa-miR-4471 hsa-miR-448 hsa-miR-450a-5p hsa-miR-451a hsa-miR-4643 hsa-miR-4670-5p hsa-miR-4724-5p hsa-miR-4732-5p hsa-miR-4804-5p hsa-miR-483-3p hsa-miR-493-3p hsa-miR-494-3p hsa-miR-497-5p hsa-miR-503-3p hsa-miR-503-5p hsa-miR-550a-3p hsa-miR-583 hsa-miR-585-3p hsa-miR-6068
hsa-miR-624-5p hsa-miR-625-3p hsa-miR-632 hsa-miR-642b-5p hsa-miR-651-3p hsa-miR-668-3p hsa-miR-6716-5p hsa-miR-6722-3p hsa-miR-6760-5p hsa-miR-708-5p hsa-miR-8059 hsa-miR-8080 hsa-miR-892b hsa-miR-9-3p hsa-miR-95-3p hsa-miR-96-3p hsa-miR-96-5p hsa-miR-98-5p
